F8A1 (Homo sapiens): relations recorded in curated interaction databases

F8A1 interacts with ATG9A (BioGRID) [PMID 34369648]; CLUH (BioGRID) [PMID 33961781]; DNMT3A (BioGRID) [PMID 19139273]; HTT (IntAct/BioGRID/HPRD) [PMID 11035034, 32814053, 33961781]; ITFG2 (BioGRID) [PMID 33961781]; KPTN (BioGRID) [PMID 33961781]; MTNR1A (IntAct/BioGRID) [PMID 26514267]; RAB30 (IntAct/BioGRID) [PMID 28514442, 33961781]; RASA2 (BioGRID) [PMID 33961781]; SH3GLB1 (IntAct/BioGRID) [PMID 23414517]; SNTA1 (BioGRID) [PMID 15123239]; TLR10 (HPRD) [PMID 16482509].